Gene list: incompatibility
Species: Homo sapiens
Database: Harmonizome dataset GeneRIF Biological Term Annotations
Set type: biological term
Association: gene-biological term associations from literature-supported statements describing functions of genes
Measurement: association by literature curation

Genes (10):
- TNF (tumor necrosis factor)
- RHOA (ras homolog family member A)
- TNNI3 (troponin I3, cardiac type)
- OGG1 (8-oxoguanine DNA glycosylase)
- AHCY (adenosylhomocysteinase)
- CD44 (CD44 molecule (IN blood group))
- UGT1A1 (UDP glucuronosyltransferase family 1 member A1)
- PFN1 (profilin 1)
- CD24 (CD24 molecule)
- RHD (Rh blood group D antigen)
